NSC-107022
Homo sapiens, DGIdb

Targets (23):
- ADAMTSL4-AS1 (ADAMTSL4 antisense RNA 1): DTC
- APEX1 (apurinic/apyrimidinic endodeoxyribonuclease 1): DTC
- BAZ2B (bromodomain adjacent to zinc finger domain 2B): DTC
- CASP6 (caspase 6): DTC
- CASP7 (caspase 7): DTC
- CBFB (core-binding factor subunit beta): DTC
- CBX1 (chromobox 1): DTC
- EYA2 (EYA transcriptional coactivator and phosphatase 2): DTC
- FEN1 (flap structure-specific endonuclease 1): DTC
- GAA (alpha glucosidase): DTC
- KDM4A (lysine demethylase 4A): DTC
- KDM4E (lysine demethylase 4E): DTC
- L3MBTL1 (L3MBTL histone methyl-lysine binding protein 1): DTC
- MAPT (microtubule associated protein tau): DTC
- POLB (DNA polymerase beta): DTC
- POLH (DNA polymerase eta): DTC
- POLI (DNA polymerase iota): DTC
- POLK (DNA polymerase kappa): DTC
- RECQL (RecQ like helicase): DTC
- RUNX1 (RUNX family transcription factor 1): DTC
- TNNC1 (troponin C1, slow skeletal and cardiac type): DTC
- TNNI3 (troponin I3, cardiac type): DTC
- TNNT2 (troponin T2, cardiac type): DTC
